PMC9564215-pnas.2203480119.sd02.xlsx-OVCAR-5 SCD KD Cultured In Low-Hgnc Symbol AR
Homo sapiens, Enrichr library Rummagene transcription factors

Study: PMC9564215
Set type: gene sets mined from supplementary tables of open-access papers
Resource: https://rummagene.com/

Genes (1345):
ABCA1, ABCA13, ABCA4, ABCB4, ABCD2, ABCG1, ABHD17C, ABHD4, ABLIM3, ACE, ACHE, ACO1, ACOT1, ACOT2, ACOT4, ACOX1, ACOX2, ACP3, ACSL1, ACSL5, ACSM3, ACSS1, ACSS2, ACY3, ADAM22,
ADAM28, ADAMTS16, ADAMTS2, ADARB1, ADCY5, ADCY7, ADD3, ADGRF1, ADGRF5, ADGRG2, ADGRG6, ADH1A, ADH1B, ADH1C, ADM2, ADORA1, ADPRH, ADRA2B, AEN, AFF1, AGMO, AGT, AIFM2, AIMP2, AJUBA,
AK4, AK4P3, AKAP17A, AKAP17BP, AKNA, AKR1B10, AKR1B15, AKR1C1, AKR1C2, AKR1C3, AKR1C4, ALDH1A1, ALDH1B1, ALG2, ALKBH3, ALOXE3, ALPG, ALPI, ALPP, AMBP, AMDHD2, AMN, AMOT, AMPD3, AMY1A,
AMY1B, AMY1C, AMY2A, AMY2B, ANGPT1, ANK3, ANKH, ANKRD13B, ANKRD16, ANKRD2, ANO1, ANO2, ANO3, ANO6, ANTXR1, ANXA3, ANXA8, ANXA8L1, AP1M2, AP5S1, AP5Z1, APBA1, APLP1, APOC1, APOE,
APOL1, APOL2, APOL3, APOL4, APOM, APP, ARAP2, ARC, ARHGAP39, ARHGDIB, ARHGEF2, ARHGEF4, ARHGEF40, ARID3B, ARL10, ARL6IP5, ARMH4, ARRDC4, ASIC1, ASPH, ATAD3A, ATAD3B, ATAD3C, ATF3, ATF5,
ATG101, ATOH8, ATP1B1, ATP6V0A4, ATP8B2, ATP9A, AUTS2, AVEN, AVPI1, AXL, AZIN1, B3GALT5, B4GALNT3, B4GALT2, BASP1, BATF, BATF2, BBC3, BCAM, BCAS1, BCHE, BCO1, BCO2, BEND7, BEST1,
BEST3, BHLHA15, BICDL1, BLOC1S3, BMP1, BMP6, BMPER, BMPR1B, BOC, BOD1, BOD1L2, BPNT2, BTBD3, BYSL, C1S, C2CD4A, C3, CA12, CA2, CA8, CABLES1, CACHD1, CACNA1D, CACNA1G, CACNA2D4,
CACNB1, CAD, CADM4, CALCRL, CAMK2N1, CAMKMT, CAPN6, CARS1, CASZ1, CATSPER2, CAVIN1, CAVIN2, CAVIN3, CBARP, CBLB, CBR4, CBS, CBX4, CBX5, CCDC163, CCDC198, CCDC30, CCDC80, CCDC86, CCDC9B,
CCL5, CCN2, CCNB1IP1, CCNYL1, CCNYL2, CCNYL3, CCPG1, CCRL2, CCSER1, CD177, CD24, CD274, CD302, CD47, CD59, CD9, CDC20, CDC25B, CDC42BPA, CDC42EP3, CDC50B, CDCA8, CDK18, CDK4, CDKN1A,
CDON, CDR2L, CEACAM1, CEACAM21, CEACAM5, CEACAM6, CEACAM7, CEBPB, CEMIP, CEMIP2, CENPB, CEP19, CEP250, CEP41, CERS6, CFAP418, CFH, CFP, CFTR, CGNL1, CHAC1, CHCHD7, CHD5, CHD7, CHDH,
CHGA, CHN2, CHRD, CHRM3, CHST11, CHST3, CHST4, CLDN10, CLDN11, CLDN2, CLGN, CLIC5, CLUH, CMKLR2, CMTM6, CMTM7, CNGA1, CNN1, CNTN1, CNTNAP3, CNTNAP3B, CNTNAP3C, COBLL1, COL13A1, COL14A1,
COL6A3, CP, CPA4, CPEB2, CPM, CPNE7, CPQ, CPVL, CRB2, CREB3L1, CREG1, CREG2, CRIP2, CRLF1, CRYBG1, CRYBG2, CRYM, CSF2RA, CTH, CTIF, CTNNB1, CTNS, CTPS1, CTSO, CXCL1,
CXCL14, CXCL2, CXCL3, CYP24A1, CYP26A1, CYP2B6, CYP2E1, CYP3A5, CYP4F11, CYP4F12, CYP4F2, CYP4F3, CYTH3, DACH1, DAGLB, DCAF4, DCAF4L1, DCAF4L2, DCHS2, DDC, DDIT3, DDX49, DECR1, DEPDC1B, DEPP1,
DEPTOR, DHCR7, DHRS9, DHX37, DKK1, DKK3, DLGAP4, DLX2, DMBT1, DMKN, DNAH1, DNAJB5, DNAJB9, DNMBP, DOCK2, DOCK8, DOHH, DPAGT1, DPH2, DPP4, DPY19L4, DPYD, DUS3L, DUSP1, DUSP14,
DUSP19, DUSP4, DUSP6, DUSP8, DVL2, DYSF, EBNA1BP2, ECM1, EDA, EDAR, EDEM2, EDN1, EDN2, EEF1A2, EEF2KMT, EFEMP2, EFNA5, EFNB2, EFR3B, EGF, EGLN3, EGR1, EHF, EIF4EBP1, EIF5A2,
EIF6, ELL2, EMILIN2, EML4, EMX1, ENG, ENPP1, ENTR1, ENY2, EOGT, EPHA10, EPHA3, EPHA4, EPHA6, EPHA7, ERAP1, ERBB3, ERGIC2, ERICH5, ERMP1, ERN1, ERRFI1, ERVFRD-1, ESRP1, ETFRF1,
ETS2, ETV1, ETV5, EVC, EVI2B, EXOC2, EXOC3L4, EXOSC6, EYA4, F10, F13A1, F2R, F2RL1, F2RL2, F3, F5, F8, FABP4, FADS3, FAHD1, FAM107B, FAM110C, FAM13A, FAM168A, FAM241A,
FAM53B, FAM86B1, FAM86B2, FAM8A1, FANCE, FAR2, FAS, FASN, FAT1, FBXO27, FCGBP, FCRL2, FGB, FGF18, FGF19, FGFBP1, FGFR4, FHDC1, FHL1, FICD, FJX1, FKBP11, FLNC, FLRT3, FNDC3B,
FNDC4, FOLR1, FOSL1, FOSL2, FOXJ1, FOXO1, FOXO6, FOXP1, FREM2, FRMD4A, FRMD4B, FSTL3, FSTL4, FTH1, FTL, FTSJ1, FXYD2, FYN, G0S2, G6PD, GAB2, GAB4, GALNT18, GALNT4, GALNT5,
GAREM2, GAS6, GASK1B, GATA2, GBP1, GBP2, GBP3, GCC1, GCLC, GCLM, GCNT3, GDA, GDF15, GEM, GEMIN4, GET4, GFOD1, GJB2, GJB3, GLA, GLI2, GLP2R, GMFG, GMPPA, GMPPB,
GNAZ, GNG2, GNG7, GNPDA1, GNRH1, GOLM1, GPC6, GPHN, GPM6A, GPNMB, GPR160, GPRC5B, GPRIN2, GRB10, GRB14, GRIN2A, GSDME, GSG1, GSTM3, GSTM4, GTF2IRD1, GTF2IRD2, GTF2IRD2B, GTPBP2, GUCY1A1,
GUCY1B1, H2AC4, H2AC8, H2BC5, H3-3A, H3-5, HBEGF, HCAR1, HCN1, HCN2, HCN4, HDAC9, HECW1, HERPUD1, HIC1, HID1, HIPK2, HKDC1, HM13, HMCN1, HMGA2, HMOX1, HNF1A, HNF4G, HNMT,
HOXB3, HOXB4, HOXB5, HOXB6, HOXB8, HPS3, HS3ST1, HSD11B2, HSD17B2, HSPA12A, HSPA5, HTRA1, HYOU1, ID1, ID3, IFI44, IFI44L, IFITM1, IFITM3, IFRD1, IGF2, IGF2BP1, IGFBP5, IGFBP6, IKZF2,
IL13RA1, IL17RB, IL17RD, IL18R1, IL1R1, IL20RB, IL21R, IL2RB, IL4I1, IL7, IMP4, INHBA, INHBE, INKA2, INPP5K, INSR, IQGAP2, IRF5, IRS1, ISG20, ITGA1, ITGA10, ITGA11, ITGA6, ITGAM,
ITGB3, ITGBL1, ITM2A, ITM2B, ITPKA, ITPKC, ITPR1, ITPRID2, JAKMIP2, JDP2, JUN, JUND, KCNAB2, KCNE3, KCNH2, KCNJ3, KCP, KCTD15, KCTD6, KCTD9, KDM5A, KIAA1549L, KIF12, KIF17, KISS1,
KLF11, KLF15, KLF4, KLHDC7B, KLHL21, KLHL27, KLHL3, KLK10, KRAS, KRT16, KRT19, KRT23, KRT4, KRT5, KRT7, KSR1, L1CAM, L3HYPDH, LAD1, LAMA1, LAMB3, LAMC1, LAMC2, LAMP3, LAPTM4B,
LAPTM5, LARP6, LBHD1, LDHA, LEMD1, LETM1, LFNG, LGALS2, LGALS8, LGR4, LIMS1, LIN7A, LIPH, LMBR1, LMBRD1, LMO4, LNX1, LONP1, LPAR5, LRATD2, LRFN4, LRIG1, LRP11, LRP2BP, LRP5,
LRP6, LRRC37A, LRRC37A2, LRRC37A3, LRRC37B, LRRC49, LRRC59, LRRN1, LRRN4, LSS, LTBP1, LURAP1L, LXN, LYPD1, LYPD6B, LYZ, LZTS3, MACC1, MACIR, MAFF, MAFK, MAGI1, MAML2, MAML3, MAN1A1,
MANSC1, MAP2, MAP3K10, MAP3K5, MAP7, MAP7D1, MAP9, MAPK8IP2, MARCHF4, MARCKSL1, MARS2, MAST4, MAT2A, MATN2, MAX, MAZ, MB21D2, MCAM, MCMDC2, MCOLN1, ME1, MED10, MEF2C, MEGF9, MEIS1,
MEIS2, MELTF, METTL1, MFNG, MFSD2A, MGAM, MGAM2, MICAL2, MID1IP1, MIIP, MILR1, MLEC, MMD, MMP15, MMP24, MMP7, MMRN2, MN1, MPC1, MPV17L2, MPZL2, MR1, MRAP2, MRM1, MRM3,
MRPL12, MRPL41, MRPS24, MRTO4, MS4A8, MSANTD3, MSI2, MSTO1, MSX1, MSX2, MTFP1, MTFR2, MTSS1, MUC13, MVD, MYBBP1A, MYLK, MYO6, MYO7B, MYOM3, NAA16, NALCN, NALF2, NAMPT, NANOS1,
NANS, NAV3, NCALD, NCAM1, NCF2, NCMAP, NCOA2, NCS1, NDRG4, NDUFAF2, NDUFAF4, NEBL, NEK5, NET1, NEURL1, NEURL3, NEXN, NFATC4, NFIB, NFKBIB, NFKBIE, NFKBIZ, NHLRC4, NHS, NHSL2,
NIBAN1, NID2, NIPAL4, NKD1, NLRC5, NOCT, NOL6, NOP14, NOP16, NOSTRIN, NPR1, NR2F1, NR4A2, NREP, NRG2, NRP1, NT5DC2, NT5E, NUAK2, NUDT17, NUMBL, NUPR1, NXN, NXPH4, NXT1,
NYAP2, OAS1, OASL, OLFM1, OLFML3, OPTN, OSGIN1, OXTR, P2RY2, P4HA1, PACC1, PACSIN1, PAK1IP1, PAQR8, PBX1, PCDH1, PCDH7, PCDHGA9, PCDHGB2, PCK1, PCK2, PCMTD1, PCSK6, PCYT2, PDE1C,
PDE7A, PDGFA, PDLIM1, PDLIM5, PDZK1, PDZK1P1, PEA15, PEAR1, PECAM1, PES1, PEX11A, PEX2, PFDN2, PFKP, PGD, PGF, PGP, PHACTR2, PHC2, PHEX, PHF24, PHLDA1, PHLDA2, PHLDA3, PHLDB2,
PHYHIP, PIERCE1, PIGBOS1, PIK3AP1, PIK3CB, PIM1, PIMREG, PINX1, PIR, PISD, PITX2, PKD2, PKDCC, PKIG, PLA2G4C, PLA2G7, PLA2R1, PLAGL1, PLAT, PLB1, PLCB4, PLCH1, PLCXD3, PLD6, PLEKHB1,
PLEKHF1, PLEKHG4, PLEKHO1, PLIN4, PLOD2, PLPP3, PLSCR4, POC1B-GALNT4, POLM, POLR1G, POLR2K, POLR3C, PORCN, PPFIA2, PPFIBP1, PPIF, PPM1B, PPME1, PPP1R15A, PPP1R1B, PPP1R37, PPP1R3C, PRDM16, PRDM6, PREB,
PRELID3A, PREPL, PREX1, PRKAB1, PRKAR1B, PRKCA, PRKRIP1, PROCR, PROM1, PROM2, PROSER2, PRR15L, PRRG4, PRSS23, PRSS8, PSAPL1, PSAT1, PSCA, PSD3, PSG1, PSG3, PSG4, PSG6, PSG7, PSG8,
PSG9, PTGES, PTGR2, PTGS1, PTPRG, PTPRJ, PTPRR, PTX3, PUS1, PVR, PXYLP1, RAB27B, RAB32, RAB37, RAB3IL1, RAB42, RABL3, RAD9A, RALGAPA2, RANGAP1, RAPGEF5, RARB, RARRES1, RASSF10, RASSF8,
RBCK1, RBL2, RBM12B, RCBTB2, RCL1, RCN3, RDH10, RDH5, RELB, RENBP, RET, RETREG1, REXO2, REXO4, RGS2, RGS4, RIC8A, RIMKLA, RIN2, RIPOR3, ROBO1, RPL30, RPP25, RPS6KA4, RPUSD2,
RRAD, RRAGC, RRAGD, RRAS2, RRP1, RRP12, RRP9, RTN1, RTN4RL2, S100A4, SAC3D1, SACK1G, SALL4, SAMD9L, SAT1, SATB2, SBSPON, SCARF1, SCARF2, SCD, SCIN, SCN3B, SCN5A, SCUBE2, SCUBE3,
SDC1, SDF2L1, SEC61A1, SECTM1, SEL1L3, SELENOP, SELENOS, SEMA3A, SEMA6A, SEMA6B, SEMA7A, SERPINA1, SERPINA5, SERPINA6, SERPINE1, SERPINF1, SERTAD2, SERTAD4, SESN2, SFRP5, SGF29, SGK1, SGK2, SGMS2, SH2B3,
SH2D5, SH3BGRL, SH3BGRL2, SH3BP5, SH3RF2, SH3RF3, SHC3, SHH, SHISA2, SHMT2, SHROOM3, SINHCAF, SKAP1, SLAMF7, SLC12A2, SLC15A1, SLC16A4, SLC17A9, SLC1A3, SLC22A15, SLC22A3, SLC25A19, SLC25A29, SLC25A30, SLC25A37,
SLC25A38, SLC25A45, SLC25A51, SLC25A52, SLC27A2, SLC29A4, SLC2A12, SLC2A13, SLC2A14, SLC2A3, SLC2A5, SLC2A6, SLC35C1, SLC35F6, SLC38A4, SLC38A7, SLC3A1, SLC3A2, SLC40A1, SLC44A1, SLC44A4, SLC4A4, SLC66A1, SLC6A9, SLC7A1,
SLC7A11, SLC7A7, SLC9A7, SLCO2A1, SLCO4A1, SLITRK6, SLPI, SMCR8, SMIM29, SMIM3, SMOX, SMPD3, SNAI2, SNED1, SNORC, SNTB1, SNX8, SOCS2, SOX21, SOX4, SP140, SP140L, SPACA6, SPAG9, SPATA6,
SPATS2L, SPIDR, SPIRE1, SPOCK1, SPP1, SPRY1, SPRY2, SPRY4, SPSB1, SPTLC2, SPTLC3, SPX, SQSTM1, SRM, SRPRB, SRPX, SRSF5, SRXN1, SSBP2, ST14, ST6GALNAC2, ST6GALNAC4, STARD8, STAU2, STC1,
STC2, STEAP4, STIM2, STK39, STOM, STRA6, STRIP2, STX11, SUCNR1, SULT1C2, SYNE4, SYNGR3, SYNPO, SYT12, SYTL1, SYTL2, SYTL3, SYVN1, TACC1, TACC3, TACO1, TBC1D2, TBC1D30, TBC1D8, TBL1X,
TBL1Y, TBXAS1, TCF21, TCF7L2, TCIM, TCOF1, TENM2, TENT5B, TENT5C, TESC, TFDP2, TFPI, TGFBR3, TGM2, TGOLN2, THBD, THSD7A, TIA1, TIAM1, TIMM44, TINAG, TJP3, TLCD3A, TLNRD1, TLR4,
TM4SF1, TM4SF19, TM4SF5, TMC5, TMC6, TMC8, TMEM150C, TMEM151A, TMEM154, TMEM158, TMEM169, TMEM184A, TMEM198, TMEM204, TMEM245, TMEM39A, TMEM50B, TMEM67, TMEM98, TMPRSS4, TMSB4X, TMTC1, TMX4, TNFAIP3, TNFRSF11B,
TNFRSF19, TNFRSF9, TNFSF10, TNFSF15, TNFSF18, TNNC1, TNS2, TOB1, TOP1, TOX, TPCN1, TPD52, TPM4, TPPP3, TRABD2B, TRAF5, TRAIP, TRERF1, TRIB2, TRIB3, TRIL, TRIM11, TRIM16, TRIM16L, TRIM27,
TRIM29, TRIM39, TRIM62, TRIM9, TRPS1, TSC22D1, TSHZ1, TSKU, TSPAN1, TSPAN12, TSPAN3, TSPYL2, TSSC4, TTC7A, TTC9, TTLL6, TUBB2A, TUBB6, TWNK, TXNDC11, TYSND1, UAP1L1, UBASH3B, UBC, UBE2S,
UBIAD1, UBR5, UBXN2B, ULBP1, ULBP2, ULBP3, UNC13D, UPK3B, URB2, USP36, USP54, UTRN, VCAM1, VEGFA, VIPR1, VMP1, VPS13B, VPS18, WARS1, WDFY2, WDR25, WDR4, WDR62, WDR74, WDR81,
WFDC2, WIPI1, WNK4, WNT10A, WSCD1, WWC1, WWP1, WWTR1, XPOT, YARS1, YDJC, YTHDF1, YWHAZ, ZCCHC24, ZFAND2A, ZFP14, ZFYVE9, ZG16B, ZNF117, ZNF185, ZNF213, ZNF296, ZNF319, ZNF354A, ZNF486,
ZNF490, ZNF506, ZNF595, ZNF598, ZNF618, ZNF628, ZNF679, ZNF704, ZNF708, ZNF716, ZNF718, ZNF722, ZNF726, ZNF728, ZNF732, ZNF735, ZNF787, ZNF846, ZNF90, ZSWIM5
